PFOCR Pathway Figure Associations 2024
Organism: Homo sapiens
Source: Harmonizome
Sets of genes/proteins extracted from pathway figures in research publications using optical character recognition, updated for 2024

PMC2242750__F1: GAB2, ITK, LAT, PLCG1
  Schematic representation of GADS-related signaling in T cells (Pathway Figure Optical Character Recognition, )
PMC11016262__F2: CD4, NOD1, NOD2
  Intestinal Mucosal Immune Barrier: A Powerful Firewall Against Severe Acute Pancreatitis-Associated Acute Lung Injury via the Gut-Lung Axis (Pathway Figure Optical Character Recognition, )
PMC1849962__F5: CBL, F11, F2
  Regulatory networks model of GSL biosynthetic pathway in Arabidopsis accession Columbia (Pathway Figure Optical Character Recognition, )
PMC10372646__F1: EGF, GSK3B, IGF1, PDK1, PTEN, SHH
  Pomegranate-specific natural compounds as onco-preventive and onco-therapeutic compounds: Comparison with conventional drugs acting on the same molecular mechanisms (Pathway Figure Optical Character Recognition, )
PMC10389832__F1: CGAS, IRF3, TBK1
  CGAS-STING in Age-Related Diseases from Mechanisms to Therapies (Pathway Figure Optical Character Recognition, )
PMC10991944__F1: ASPA, ASPDH, CIT, MAL
  Metabolic engineering of methylotrophic Pichia pastoris for the production of Beta-alanine (Pathway Figure Optical Character Recognition, )
PMC2809919__F2: FOXF1, GLI2, GLI3, SHH, SMO
  Epithelial-mesenchymal interactions mediated by the Sonic Hedgehog pathway in the gut (Pathway Figure Optical Character Recognition, )
PMC26984__F1: CDK4, CDK6, EGF, EGFR, PI3
  Proposed pathway of EGF-induced cell proliferation of ER- breast cancer cells (Pathway Figure Optical Character Recognition, )
PMC2593006__F3: ARC, BDNF, MTOR
  Signalling pathways underlying neuronal survival and cognitive performance (Pathway Figure Optical Character Recognition, )
PMC10982379__F5: ACSL4, LPCAT3, SIRT3, STEAP3, TF
  Ferroptosis by PI3K/Akt signaling pathway: a promising therapeutic axis in cancer (Pathway Figure Optical Character Recognition, )
PMC11054193__F7: DLAT, FDPS, HMGCR, MVD, PDHB
  DEGs and DMs change following exogenous ABA therapy and UV-B stress in the R (Pathway Figure Optical Character Recognition, )
PMC1449579__F5: PCNA, POLG, RAD18
  F igure 5.– (Pathway Figure Optical Character Recognition, )
PMC2885761__F2: MC1R, MITF, RAB27A
  Schematical overview of the signaling pathway mediated by MC1R (Pathway Figure Optical Character Recognition, )
PMC1899924__F8: FURIN, MMP2, TNF
  Signaling pathways activated by mitogenic concentrations of TNFA and roles of furin, MT1-MMP, and MMP2 in the activation of the nSMase in mesenchymal cells (Pathway Figure Optical Character Recognition, )
PMC10474053__F6: GSK3B, MCU, PLN, TSC1, TSC2
  Ca2+-mediated inhibition of membrane localization of PIP-binding proteins (Pathway Figure Optical Character Recognition, )
PMC10648981__F3: ATIC, KLHL27, LOX
  Jasmonates in coordinating secondary with primary metabolism (Pathway Figure Optical Character Recognition, )
PMC2698215__F4: C2
  Salivary and Intestinal Complement System Inhibitors in the Midgut Protection of Triatomines and Mosquitoes (Pathway Figure Optical Character Recognition, )
PMC2151841__F4: ATF4, ATF6, ELF2, TRAF2
  Signal transduction pathway in the UPR (Pathway Figure Optical Character Recognition, )
PMC3069685__F2: ATF5, CREB3L2, FRS2, MCL1, PAK1
  An Activating Transcription Factor 5-Mediated Survival Pathway as a Target for Cancer Therapy (Pathway Figure Optical Character Recognition, )
PMC2491599__F3: APC, CAT, FZD3, NLK, ROCK2
  Wnt signaling pathwhay in cervical cancer (Pathway Figure Optical Character Recognition, )
PMC11034170__F3: AMT, GPX4, SLC3A2, STEAP3
  Updated mechanisms of MASLD pathogenesis (Pathway Figure Optical Character Recognition, )
PMC2631022__F2: ILK, VASP
  KEGG Focal adhesion pathway enriched by human switch-like genes (Pathway Figure Optical Character Recognition, )
PMC11083345__F5: LOX, MAX, MVD, PMVK
  DEGs and DEPs involved in Alpha-linolenic acid metabolism, terpenoid biosynthesis and phenylalanine metabolism pathway (Pathway Figure Optical Character Recognition, )
PMC10741569__F1: EGFR, RIDA, VGF
  Viruses modulate the EGFR signaling network (Pathway Figure Optical Character Recognition, )
PMC10491753__F5: GPD1, GPD2
  Pictorial model of intracellular redox balance facilitated by compartmentalization of amino acid biosynthesis enzymes within optimally sized peroxisomes (Pathway Figure Optical Character Recognition, )
PMC1315804__F1: LTB, TRAF6
  NFKB signalling pathways in different cell systems (Pathway Figure Optical Character Recognition, )
PMC11082402__F5: BLVRB, FLAD1, RFK
  Riboflavin metabolic pathway (Pathway Figure Optical Character Recognition, )
PMC11275100__F1: BRCA1, BRCA2, CGAS
  PARPi effect in cancer cells and immune cells (Pathway Figure Optical Character Recognition, )
PMC2637898__F3: EGF, EGFR, HBEGF, TGFA
  EGFR signal transduction pathways (Pathway Figure Optical Character Recognition, )
PMC2949529__F2: GSK3B, IRS1, OGT, PDK1
  O-GlcNAc Signaling: A Metabolic Link Between Diabetes and Cancer? (Pathway Figure Optical Character Recognition, )
